Erlotinib Action Pathway
Rattus norvegicus, PathWhiz, Enrichment Map gene sets

Identifier: PW000251
Note: members projected from human orthologs

Genes (3):
- Egfr (epidermal growth factor receptor)
- Abcb1a (ATP binding cassette subfamily B member 1A)
- Abcg2 (ATP binding cassette subfamily G member 2)
